SPI1 (part 4 of 4)
Homo sapiens, Harmonizome dataset ENCODE Transcription Factor Targets

Spi-1 proto-oncogene. This gene encodes an ETS-domain transcription factor that activates gene expression during myeloid and B-lymphoid cell development. The nuclear protein binds to a purine-rich sequence known as the PU-box found near the promoters of target genes, and regulates their expression in coordination with other transcription factors and cofactors. The protein can also regulate alternative splicing of target genes. Multiple transcript variants encoding different isoforms have been found for this gene. [provided by RefSeq, Jul 2008] (NCBI Entrez Gene Database, 6688)

Link: http://www.ncbi.nlm.nih.gov/gene/6688
Set type: transcription factor
Association: target gene-transcription factor associations by binding of transcription factor near transcription start site of gene
Measurement: transcription factor DNA-binding by ChIP-seq

Genes, continued:
SHC3, SHCBP1, SHD, SHF, SHFL, SHISA7, SHISAL2A, SHKBP1, SHLD1, SHLD2, SHLD2P1, SHLD2P3, SHOC2, SHOX2, SHQ1, SHROOM3, SHTN1, SIAH1, SIDT1, SIGLEC10, SIGLEC12, SIGLEC14, SIGLEC16, SIGLEC17P, SIGLEC5,
SIGLEC6, SIGLEC7, SIGLEC9, SIGLECL1, SIK3, SIKE1, SIMC1, SIN3A, SINHCAF, SIPA1, SIPA1L3, SIRAL2, SIRPA, SIRPB1, SIRPB2, SIRPG, SIRT1, SIRT2, SIRT3, SIRT6, SIRT7, SIT1, SIX3, SIX5, SKA2,
SKAP2, SKIC3, SKIC8, SKIDA1, SKIL, SKOR1, SKP2, SLA2, SLAIN2, SLAMF1, SLAMF6, SLAMF7, SLAMF9, SLBP, SLC10A1, SLC10A6, SLC11A1, SLC11A2, SLC12A4, SLC12A5, SLC12A6, SLC12A9, SLC13A2, SLC13A3, SLC13A5,
SLC15A3, SLC15A4, SLC16A1, SLC16A13, SLC16A14, SLC16A3, SLC16A5, SLC16A6, SLC16A8, SLC17A2, SLC17A5, SLC17A7, SLC17A9, SLC18B1, SLC1A4, SLC1A5, SLC1A7, SLC20A2, SLC22A11, SLC22A15, SLC22A16, SLC22A7, SLC23A2, SLC24A3, SLC25A1,
SLC25A10, SLC25A12, SLC25A13, SLC25A14, SLC25A15, SLC25A16, SLC25A17, SLC25A19, SLC25A20, SLC25A21, SLC25A22, SLC25A23, SLC25A24, SLC25A25, SLC25A28, SLC25A29, SLC25A30, SLC25A32, SLC25A33, SLC25A34, SLC25A35, SLC25A38, SLC25A44, SLC25A45, SLC25A46,
SLC25A5, SLC25A5-AS1, SLC25A53, SLC25A6, SLC26A11, SLC26A2, SLC26A6, SLC26A9, SLC27A3, SLC28A3, SLC29A2, SLC29A3, SLC2A13, SLC2A14, SLC2A3, SLC2A5, SLC2A6, SLC2A8, SLC30A1, SLC30A5, SLC30A6, SLC30A7, SLC30A9, SLC31A1, SLC31A2,
SLC32A1, SLC33A1, SLC33A2, SLC34A1, SLC35A1, SLC35A2, SLC35A4, SLC35A5, SLC35B2, SLC35B3, SLC35B4, SLC35C1, SLC35D2, SLC35E1, SLC35E2A, SLC35E2B, SLC35E3, SLC35F2, SLC35F5, SLC35G2, SLC35H1, SLC36A4, SLC37A2, SLC38A1, SLC38A10,
SLC38A12, SLC38A7, SLC38A9, SLC39A1, SLC39A11, SLC39A13, SLC39A5, SLC39A6, SLC39A8, SLC39A9, SLC3A2, SLC41A1, SLC43A1, SLC43A2, SLC43A3, SLC44A2, SLC45A3, SLC45A4, SLC46A3, SLC49A3, SLC49A4, SLC4A2, SLC4A3, SLC50A1, SLC52A2,
SLC5A1, SLC5A10, SLC60A2, SLC66A2, SLC67A1, SLC67A1-AS, SLC67A2, SLC6A12, SLC6A16, SLC6A19, SLC6A6, SLC6A9, SLC71A2, SLC71A3P, SLC75A1, SLC7A1, SLC7A3, SLC7A5P1, SLC7A5P2, SLC7A6OS, SLC7A7, SLC7A8, SLC8A1, SLC9A1, SLC9A3-OT1,
SLC9A5, SLC9A6, SLC9A9, SLC9B1, SLC9B2, SLC9C2, SLC9D1, SLCO1B3, SLCO3A1, SLCO4A1, SLCO5A1, SLEAR, SLF1, SLF2, SLFN12, SLFN13, SLFN14, SLFN5, SLK, SLN, SLU7, SLX1A, SLX1A-SULT1A3, SLX1B, SLX1B-SULT1A4,
SLX4, SLX4IP, SMA4, SMAD1, SMAD2, SMAD3, SMAD5, SMAD5-AS1, SMAD6, SMAGP, SMAP1, SMAP2, SMARCA2, SMARCA4, SMARCAD1, SMARCAL1, SMARCC1, SMARCC2, SMARCD1, SMARCD2, SMARCE1, SMC3, SMC4, SMC5, SMC6,
SMCHD1, SMCO4, SMCR8, SMG1, SMG5, SMG6, SMG7, SMG7-AS1, SMG8, SMG9, SMIM10, SMIM10L2B, SMIM11, SMIM12, SMIM13, SMIM14, SMIM15, SMIM19, SMIM20, SMIM24, SMIM29, SMIM3, SMIM43, SMIM7, SMN1,
SMN2, SMNDC1, SMPD1, SMPD2, SMPD4, SMS, SMTN, SMU1, SMUG1, SMURF1, SMURF2, SMYD2, SMYD4, SMYD5, SNAI1, SNAI2, SNAI3, SNAP23, SNAP25, SNAP47, SNAPC2, SNAPC4, SNAPC5, SNAPIN, SNAR-A1,
SNAR-A10, SNAR-A11, SNAR-A12, SNAR-A13, SNAR-A14, SNAR-A2, SNAR-A3, SNAR-A4, SNAR-A5, SNAR-A6, SNAR-A7, SNAR-A8, SNAR-A9, SNAR-B1, SNAR-B2, SNAR-C1, SNAR-C2, SNAR-C3, SNAR-C4, SNAR-C5, SNAR-D, SNAR-G1, SNAR-G2, SNAR-H, SNCG,
SND1, SNF8, SNHG1, SNHG11, SNHG15, SNHG20, SNHG29, SNHG3, SNHG4, SNHG5, SNHG6, SNHG7, SNHG8, SNIP1, SNN, SNORA10, SNORA11B, SNORA11C, SNORA13, SNORA14B, SNORA17A, SNORA17B, SNORA19, SNORA21, SNORA24,
SNORA26, SNORA27, SNORA30, SNORA37, SNORA38, SNORA3A, SNORA3B, SNORA41, SNORA52, SNORA57, SNORA6, SNORA60, SNORA64, SNORA66, SNORA67, SNORA68, SNORA70B, SNORA70E, SNORA71E, SNORA7A, SNORA80B, SNORA9, SNORD101, SNORD102, SNORD103A,
SNORD103B, SNORD105B, SNORD11, SNORD11B, SNORD12, SNORD121A, SNORD12B, SNORD12C, SNORD138, SNORD15A, SNORD16, SNORD17, SNORD18A, SNORD19, SNORD19B, SNORD32A, SNORD33, SNORD34, SNORD35A, SNORD35B, SNORD36A, SNORD36C, SNORD37, SNORD38A, SNORD38B,
SNORD43, SNORD45A, SNORD45C, SNORD46, SNORD48, SNORD49A, SNORD49B, SNORD50A, SNORD50B, SNORD51, SNORD52, SNORD53, SNORD54, SNORD55, SNORD56B, SNORD58A, SNORD58B, SNORD59A, SNORD60, SNORD61, SNORD65, SNORD68, SNORD74, SNORD75, SNORD76,
SNORD77, SNORD88A, SNORD88B, SNORD93, SNORD99, SNRNP200, SNRNP25, SNRNP35, SNRNP40, SNRNP48, SNRNP70, SNRPA, SNRPB, SNRPB2, SNRPC, SNRPD1, SNRPD2, SNRPD3, SNRPE, SNRPG, SNTA1, SNTB1, SNTB2, SNU13, SNUPN,
SNURF, SNX1, SNX10, SNX13, SNX14, SNX16, SNX17, SNX2, SNX20, SNX21, SNX22, SNX25, SNX27, SNX29, SNX3, SNX30, SNX33, SNX5, SNX6, SNX8, SNX9, SOAT1, SOAT2, SOCS1, SOCS2,
SOCS3, SOCS4, SOCS5, SOD2, SOHLH1, SOHLH2, SON, SORBS3, SORD, SORL1, SORT1, SOS2, SOST, SOWAHA, SOWAHC, SOWAHD, SOX18, SOX4, SOX9, SP1, SP100, SP110, SP140, SP140L, SP3,
SP6, SP7, SP8, SP9, SPA17, SPACA5, SPACA6, SPACA9, SPAG1, SPAG17, SPAG4, SPAG5, SPAG5-AS1, SPAG6, SPAG7, SPAG8, SPAG9, SPART-AS1, SPAST, SPATA12, SPATA20, SPATA24, SPATA31C1, SPATA31C2, SPATA31E1,
SPATA32, SPATA4, SPATA6, SPATC1, SPATC1L, SPATS2, SPC25, SPCS1, SPCS3, SPDEF, SPDYE1, SPDYE2, SPDYE2B, SPDYE3, SPDYE5, SPDYE6, SPDYE7P, SPDYE8, SPEN, SPEN-AS1, SPG11, SPG21, SPHK2, SPI1, SPICE1,
SPIN1, SPIN4, SPINK8, SPINK9, SPINT1, SPMIP3, SPMIP4, SPMIP7, SPMIP8, SPN, SPNS1, SPNS2, SPNS3, SPOCD1, SPOCK2, SPOP, SPOPL, SPOUT1, SPP1, SPPL2A, SPPL2B, SPPL3, SPR, SPRED1, SPRED2,
SPRED3, SPRING1, SPRR2A, SPRR2B, SPRR2C, SPRR2E, SPRR4, SPRTN, SPRY1, SPRY2, SPRY4, SPRYD4, SPRYD7, SPSB2, SPSB3, SPSB4, SPTAN1, SPTBN5, SPTLC1, SPTLC2, SPTLC3, SPTY2D1, SQLE, SQSTM1, SRA1,
SRC, SRCAP, SRD5A1, SREBF1, SREBF2, SREK1IP1, SRF, SRFBP1, SRGAP1, SRGAP2B, SRGAP3, SRGN, SRM, SRP14, SRP19, SRP54, SRP72, SRPK2, SRPK3, SRPRA, SRR, SRRD, SRRM1, SRRM2, SRRT,
SRSF1, SRSF10, SRSF12, SRSF2, SRSF3, SRSF4, SRSF5, SRSF6, SRSF7, SRSF8, SRSF9, SRXN1, SS18, SS18L2, SSBP1, SSBP4, SSC5D, SSH1, SSH2, SSH3, SSR2, SSR3, SSR4, SSRP1, SSTR2,
SSU72, SSX2, SSX2B, SSX3, ST13, ST14, ST20, ST20-AS1, ST20-MTHFS, ST3GAL1, ST3GAL5, ST6GAL1, ST6GALNAC1, ST6GALNAC3, ST6GALNAC4, ST7, ST7-AS1, ST7-AS2, ST7-OT4, ST7L, ST8SIA1, ST8SIA4, ST8SIA5, STAG2, STAG3L1,
STAG3L2, STAG3L3, STAG3L4, STAM, STAM2, STAMBP, STAMBPL1, STAP1, STAP2, STAR, STARD10, STARD3, STARD3NL, STARD4, STARD7, STARD9, STAT2, STAT3, STAT4, STAT5A, STAT6, STAU1, STAU2, STC2, STEAP3,
STIL, STIM1, STING1, STK10, STK11, STK11IP, STK16, STK3, STK36, STK38, STK38L, STK4, STK40, STKLD1, STMN3, STMP1, STN1, STOM, STOML2, STOX2, STRA13, STRA6, STRADA, STRADB, STRIP1,
STRN, STRN4, STT3B, STUB1, STX10, STX11, STX12, STX16, STX16-NPEPL1, STX18, STX1A, STX3, STX4, STX5, STX6, STX7, STXBP2, STXBP3, STXBP5, STYK1, STYXL1, STYXL2, SUB1, SUCLG2, SUCNR1,
SUCO, SUFU, SUGP2, SUGT1, SULF2, SULT1B1, SULT1C4, SULT1E1, SULT2B1, SUMF1, SUMO1, SUMO1P1, SUMO1P3, SUMO2, SUN1, SUN2, SUN5, SUPT16H, SUPT20H, SUPT3H, SUPT4H1, SUPT5H, SUPT6H, SURF1, SURF2,
SURF4, SURF6, SUV39H1, SUV39H2, SUZ12, SUZ12P1, SV2A, SVBP, SVIL, SVIP, SVOP, SWAP70, SWI5, SWSAP1, SWT1, SYAP1, SYCN, SYCP2L, SYF2, SYK, SYMPK, SYN2, SYNCRIP, SYNGAP1, SYNGR1,
SYNGR2, SYNGR4, SYNJ1, SYNJ2, SYNPO2L, SYNRG, SYP, SYS1, SYS1-DBNDD2, SYT11, SYT16, SYT9, SYTL1, SYTL2, SYTL3, SYVN1, SZRD1, SZT2, TAB1, TAB2, TAB3, TACC3, TADA1, TADA2A, TADA2B,
TADA3, TAF1, TAF10, TAF11, TAF13, TAF15, TAF1A, TAF1B, TAF1C, TAF2, TAF4B, TAF5, TAF5L, TAF6L, TAF7, TAF7L, TAF8, TAFA3, TAFAZZIN, TAGAP, TAGLN, TAGLN2, TAL2, TALDO1, TAMALIN,
TANGO2, TANK, TAOK1, TAOK2, TAOK3, TAPBPL, TARDBP, TARS2, TAS2R40, TASL, TASP1, TATDN1, TATDN3, TAX1BP1, TAX1BP3, TBATA, TBC1D1, TBC1D10B, TBC1D10C, TBC1D12, TBC1D14, TBC1D16, TBC1D17, TBC1D22B, TBC1D23,
TBC1D3, TBC1D31, TBC1D3B, TBC1D3C, TBC1D3F, TBC1D3H, TBC1D3P1-DHX40P1, TBC1D3P2, TBC1D4, TBC1D5, TBC1D8, TBC1D8B, TBC1D9, TBC1D9B, TBCC, TBCCD1, TBCD, TBCE, TBCK, TBK1, TBKBP1, TBL3, TBP, TBPL1, TBR1,
TBX1, TBX10, TBX18, TBX21, TBX3, TBX6, TBXA2R, TCAF2, TCAIM, TCEA1, TCEA2, TCEANC, TCEANC2, TCERG1, TCF12, TCF7L2, TCHP, TCIRG1, TCL6, TCN1, TCOF1, TCP1, TCP10L, TCP10L2, TCP10L3,
TCP11, TCP11L1, TCP11L2, TCTN3, TDG, TDP1, TDP2, TDRD3, TDRD7, TDRG1, TEAD3, TEAD4, TEC, TECR, TEDC1, TEF, TEFM, TEKT4P2, TEKTIP1, TEN1, TEN1-CDK3, TENM4, TENT2, TENT4A, TENT4B,
TENT5B, TENT5C, TENT5D, TEP1, TERB1, TERC, TERF1, TERT, TES, TESK1, TESK2, TESMIN, TESPA1, TET2, TEX10, TEX14, TEX22, TEX261, TEX264, TEX36, TEX41, TFAM, TFAMP1, TFAP2A, TFAP2E,
TFAP4, TFB1M, TFB2M, TFCP2, TFDP1, TFE3, TFEB, TFEC, TFF1, TFG, TFPI, TFPI2, TFPT, TFR2, TGDS, TGFA, TGFB1, TGFB2, TGFB3, TGFBR1, TGFBR2, TGIF2, TGIF2-RAB5IF, TGM6, TGM7,
TGOLN2, TGS1, THAP1, THAP10, THAP11, THAP12, THAP2, THAP5, THAP6, THAP7, THAP7-AS1, THAP9, THBS3, THEM6, THEMIS, THG1L, THNSL1, THOC1, THOC2, THOC3, THOC6, THOC7, THRAP3, THRB, THSD1P1,
THSD7A, THUMPD2, THUMPD3, THYN1, TIAL1, TICAM1, TICAM2, TICRR, TIFA, TIGAR, TIGD1, TIGD2, TIGD3, TIGD4, TIGD7, TIMCC, TIMELESS, TIMM10, TIMM10B, TIMM17A, TIMM17B, TIMM23, TIMM29, TIMM8B, TIMM9,
TIMMDC1, TIMP3, TINF2, TIPARP, TIPARP-AS1, TIPE1, TIPE2, TIPIN, TIPRL, TIRAP, TK1, TK2, TKFC, TLCD1, TLCD2, TLCD4-RWDD3, TLE2, TLE3, TLE4, TLE6, TLK2, TLN1, TLN2, TLNRD1, TLR1,
TLR10, TLR4, TLR6, TLR7, TLR8, TLR9, TM2D1, TM2D2, TM2D3, TM4SF19, TM4SF19-DYNLT2B, TM4SF4, TM6SF1, TM7SF2, TM7SF3, TM9SF1, TM9SF2, TM9SF3, TMA16, TMA7, TMBIM1, TMBIM4, TMBIM6, TMC4, TMC6,
TMC8, TMCO1, TMCO4, TMCO6, TMED1, TMED3, TMED5, TMED7, TMED7-TICAM2, TMED8, TMED9, TMEFF1, TMEM102, TMEM105, TMEM106A, TMEM107, TMEM109, TMEM11, TMEM116, TMEM119, TMEM123, TMEM126B, TMEM127, TMEM130, TMEM131,
TMEM131L, TMEM132E, TMEM134, TMEM135, TMEM138, TMEM140, TMEM143, TMEM144, TMEM150A, TMEM150B, TMEM151B, TMEM154, TMEM156, TMEM161B, TMEM164, TMEM165, TMEM167A, TMEM167B, TMEM168, TMEM169, TMEM170A, TMEM174, TMEM175, TMEM177, TMEM178A,
TMEM181, TMEM182, TMEM184A, TMEM184C, TMEM186, TMEM187, TMEM191A, TMEM191B, TMEM191C, TMEM192, TMEM198B, TMEM202, TMEM203, TMEM204, TMEM205, TMEM208, TMEM209, TMEM214, TMEM216, TMEM217, TMEM219, TMEM221, TMEM222, TMEM223, TMEM229B,
TMEM234, TMEM236, TMEM238, TMEM240, TMEM242, TMEM243, TMEM245, TMEM248, TMEM250, TMEM252, TMEM255A, TMEM255B, TMEM258, TMEM259, TMEM260, TMEM266, TMEM267, TMEM273, TMEM277P, TMEM33, TMEM35B, TMEM37, TMEM38A, TMEM38B, TMEM39A,
TMEM40, TMEM41B, TMEM43, TMEM45A, TMEM50A, TMEM50B, TMEM53, TMEM54, TMEM59, TMEM60, TMEM62, TMEM64, TMEM65, TMEM67, TMEM68, TMEM69, TMEM71, TMEM72-AS1, TMEM79, TMEM80, TMEM86A, TMEM87A, TMEM87B, TMEM88, TMEM9,
TMEM91, TMEM95, TMEM9B, TMIE, TMLHE, TMOD1, TMOD2, TMOD3, TMOD4, TMPO, TMPPE, TMPRSS11D, TMPRSS13, TMPRSS6, TMPRSS7, TMSB10, TMSB4X, TMT1A, TMTC3, TMTC4, TMUB2, TMX1, TMX3, TNFAIP3, TNFAIP6,
TNFAIP8, TNFAIP8L2-SCNM1, TNFRSF10A, TNFRSF10A-DT, TNFRSF10B, TNFRSF10D, TNFRSF13B, TNFRSF13C, TNFRSF14, TNFRSF17, TNFRSF18, TNFRSF1A, TNFRSF1B, TNFRSF4, TNFRSF8, TNFRSF9, TNFSF10, TNFSF11, TNFSF13, TNFSF13B, TNFSF14, TNFSF15, TNFSF18, TNFSF9, TNIK,
TNK1, TNK2, TNKS, TNKS2, TNNC1, TNNI2, TNNI3, TNPO1, TNPO2, TNPO3, TNRC18, TNRC6B, TNRC6C, TNS2, TOB1, TOB2, TOE1, TOGARAM1, TOLLIP, TOM1, TOM1L2, TOMM20, TOMM34, TOMM40, TOMM40L,
TOMM5, TOMM6, TOP1, TOP2A, TOP2B, TOP3A, TOP3B, TOPBP1, TOR1A, TOR1AIP1, TOR1B, TOR2A, TOR3A, TOR4A, TOX, TOX4, TP53, TP53BP1, TP53I3, TP53RK, TP53TG3, TP53TG3B, TP53TG3C, TP53TG5, TP63,
TPBG, TPCN1, TPCN2, TPD52L1, TPD52L2, TPH2, TPI1P2, TPK1, TPM2, TPM3, TPMT, TPP1, TPP2, TPPP3, TPR, TPRA1, TPRG1L, TPRKB, TPRN, TPSG1, TPST2, TPTEP1, TPX2, TRA2B, TRABD,
TRABD2A, TRAF2, TRAF3, TRAF3IP2, TRAF3IP2-AS1, TRAF3IP3, TRAF7, TRAFD1, TRAIP, TRAK1, TRAK2, TRAM1, TRAM2, TRAP1, TRAPPC10, TRAPPC11, TRAPPC12, TRAPPC13, TRAPPC14, TRAPPC2, TRAPPC2L, TRAPPC3, TRAPPC4, TRAPPC6A, TRAPPC6B,
TRAPPC8, TRAPPC9, TRDMT1, TREM2, TREML1, TREML2, TREML4, TREX1, TRIAP1, TRIB1, TRIB2, TRIB3, TRIM11, TRIM13, TRIM14, TRIM16, TRIM16L, TRIM2, TRIM21, TRIM22, TRIM23, TRIM24, TRIM25, TRIM28, TRIM33,
TRIM35, TRIM38, TRIM41, TRIM44, TRIM46, TRIM5, TRIM52, TRIM56, TRIM59, TRIM6, TRIM6-TRIM34, TRIM65, TRIM69, TRIM72, TRIM8, TRIO, TRIP10, TRIP11, TRIP13, TRIP4, TRIP6, TRIQK, TRIR, TRIT1, TRMO,
TRMT1, TRMT10A, TRMT10B, TRMT11, TRMT112, TRMT13, TRMT1L, TRMT2A, TRMT2B, TRMT6, TRMT61A, TRMT61B, TRMU, TRNT1, TRO, TROAP, TRPC2, TRPC4AP, TRPM2, TRPM6, TRPS1, TRPT1, TRPV2, TRPV3, TRRAP,
TRUB1, TRUB2, TSC1, TSC22D1, TSC22D2, TSC22D3, TSC22D4, TSEN15, TSEN34, TSEN54, TSG101, TSHR, TSHZ1, TSHZ3, TSKS, TSKU, TSLIG1, TSLIG2, TSLIG3B, TSLIG3C, TSN, TSNAX, TSNAX-DISC1, TSNAXIP1, TSPAN12,
TSPAN14, TSPAN15, TSPAN32, TSPAN33, TSPAN4, TSPEAR, TSPOAP1, TSPY1, TSPY2, TSPY3, TSPY4, TSPY8, TSR3, TSSC4, TSSK2, TSSK6, TST, TSTD1, TSTD2, TTC1, TTC13, TTC14, TTC17, TTC19, TTC21A,
TTC21B, TTC23, TTC23L, TTC27, TTC28, TTC28-AS1, TTC29, TTC3, TTC32, TTC39B, TTC4, TTC41P, TTC7A, TTC9, TTC9C, TTF1, TTF2, TTI1, TTK, TTLL1, TTLL11, TTLL13, TTLL3, TTLL4, TTLL6,
TTPAL, TTTY15, TTTY2, TTTY20, TTTY2B, TTYH2, TTYH3, TUBA1B, TUBA1C, TUBA4A, TUBA4B, TUBA8, TUBB1, TUBB2B, TUBB6, TUBB8, TUBD1, TUBE1, TUBG1, TUBGCP3, TUBGCP4, TUFM, TUFT1, TULP2, TUSC2,
TUT1, TUT7, TVP23B, TVP23C, TVP23C-CDRT4, TWF1, TWF2, TWIST1, TXLNA, TXLNB, TXN, TXN2, TXNDC11, TXNDC12, TXNDC16, TXNDC17, TXNDC5, TXNDC9, TXNIP, TXNL4B, TXNRD2, TYK2, TYMP, TYROBP, TYW1,
TYW1B, TYW2, TYW5, U2AF1, U2AF1L4, U2AF2, U2SURP, UACA, UBA52, UBAC1, UBAC2, UBAC2-AS1, UBALD1, UBALD2, UBAP1, UBAP2, UBAP2L, UBASH3B, UBC, UBE2A, UBE2D2, UBE2D3, UBE2E1, UBE2E2, UBE2F,
UBE2F-SCLY, UBE2G1, UBE2H, UBE2I, UBE2J1, UBE2J2, UBE2K, UBE2L3, UBE2M, UBE2N, UBE2O, UBE2Q1, UBE2Q2P1, UBE2Q2P2, UBE2R2, UBE2S, UBE2U, UBE2V2, UBE2W, UBE2Z, UBE3B, UBE3C, UBE3D, UBE4A, UBE4B,
UBIAD1, UBL3, UBL5, UBL7, UBLCP1, UBN1, UBN2, UBOX5, UBP1, UBQLN1, UBQLN2, UBQLN4, UBR2, UBR3, UBR4, UBR5, UBR7, UBTD1, UBXN1, UBXN10, UBXN11, UBXN2A, UBXN2B, UBXN4, UBXN6,
UBXN7, UBXN8, UCA1, UCHL3, UCHL5, UCKL1, UCKL1-AS1, UCP2, UCP3, UFC1, UFD1, UFL1, UFM1, UFSP1, UFSP2, UGCG, UGDH, UGGT1, UGGT2, UGP2, UGT1A5, UGT2B15, UGT2B17, UGT2B7, UGT3A1,
UHRF1, UHRF2, UIMC1, ULBP1, ULK1, ULK3, ULK4, ULK4P1, ULK4P2, ULK4P3, UMODL1, UMPS, UNC119, UNC13B, UNC13D, UNC45A, UNC50, UNC5C, UNC93B1, UNK, UNKL, UPF1, UPF2, UPF3A, UPP1,
UPP2, UPRT, UQCC6, UQCR10, UQCRH, URB1, URB1-DT, URB2, URM1, UROD, UROS, USB1, USE1, USF1, USF2, USH1G, USO1, USP1, USP10, USP11, USP12, USP13, USP14, USP15, USP16,
USP18, USP20, USP22, USP24, USP25, USP3, USP30, USP32, USP33, USP34, USP36, USP37, USP38, USP39, USP4, USP40, USP42, USP44, USP45, USP46, USP48, USP49, USP5, USP54, USP6NL,
USP8, UST, UTP14A, UTP15, UTP18, UTP23, UTP25, UTP3, UTP4, UTP6, UTS2R, UVRAG, UXT, VAC14, VAMP1, VAMP2, VAMP3, VAMP4, VAMP5, VAMP8, VANGL1, VANGL2, VAPA, VASH2, VASP,
VAV1, VAV2, VAV3, VCAM1, VCAN, VCF2, VCL, VCPIP1, VCX, VCX2, VCX3A, VCX3B, VDAC1, VDAC2, VEGFA, VENTX, VENTXP7, VGF, VGLL4, VHL, VILL, VIM, VIPAS39, VIPR1, VIRMA,
VKORC1, VKORC1L1, VMA12, VMA22, VMP1, VNN1, VNN2, VOPP1, VPREB3, VPS11, VPS13B, VPS13C, VPS13D, VPS16, VPS25, VPS26A, VPS26B, VPS26C, VPS29, VPS33A, VPS33B, VPS35, VPS36, VPS37B, VPS37C,
VPS39, VPS41, VPS45, VPS4A, VPS4B, VPS50, VPS53, VPS54, VPS72, VPS8, VPS9D1, VRK2, VRK3, VRTN, VSIG10, VSIG2, VSIR, VSTM1, VTA1, VTI1A, VTN, VTRNA1-2, VTRNA1-3, VTRNA2-1, VWA1,
VWA3A, VWA3B, VWC2, VWDE, WAC, WAPL, WARS1, WAS, WASF1, WASF2, WASH2P, WASH3P, WASH5P, WASH7P, WASHC1, WASHC2A, WASHC2C, WASHC3, WASHC4, WASHC5, WBP1L, WBP2, WBP4, WDFY2, WDFY3,
WDFY3-AS2, WDFY4, WDHD1, WDPCP, WDR1, WDR11, WDR12, WDR13, WDR17, WDR19, WDR24, WDR25, WDR27, WDR3, WDR31, WDR33, WDR35, WDR37, WDR4, WDR41, WDR43, WDR44, WDR45B, WDR48, WDR49,
WDR5, WDR53, WDR54, WDR55, WDR59, WDR5B, WDR7, WDR70, WDR73, WDR74, WDR75, WDR77, WDR83, WDR83OS, WDR86, WDR87, WDR89, WDR90, WDR91, WDSUB1, WDTC1, WFDC10A, WFDC13, WFDC3, WFDC9,
WFS1, WHAMM, WHAMMP2, WHAMMP3, WIPF1, WIPF2, WIPI1, WIPI2, WIZ, WNK1, WNT1, WNT10B, WNT2B, WNT3, WNT5B, WNT6, WRAP53, WRAP73, WRNIP1, WSB1, WSB2, WSCD2, WT1, WT1-AS, WTAP,
WWOX, WWP1, WWP2, WWTR1, WWTR1-AS1, XAB2, XAF1, XAGE1B, XBP1, XCL2, XIAP, XKR7, XKR9, XPNPEP1, XPNPEP2, XPNPEP3, XPO1, XPO5, XPO7, XRCC2, XRCC4, XRCC5, XRN1, XRN2, XXYLT1,
XYLT2, YAP1, YARS1, YARS2, YBEY, YBX1, YBX3, YDJC, YEATS2, YEATS4, YES1, YIF1A, YIF1B, YIPF1, YIPF2, YIPF3, YIPF4, YJEFN3, YJU2, YJU2B, YKT6, YME1L1, YPEL2, YPEL3, YPEL5,
YRDC, YTHDC1, YTHDC2, YTHDF2, YTHDF3, YWHAB, YWHAE, YWHAG, YY1, YY1AP1, ZACN, ZAR1, ZBED11, ZBED6, ZBED8, ZBED8L, ZBP1, ZBTB1, ZBTB10, ZBTB11, ZBTB14, ZBTB16, ZBTB17, ZBTB18, ZBTB2,
ZBTB25, ZBTB26, ZBTB3, ZBTB32, ZBTB33, ZBTB34, ZBTB35, ZBTB37, ZBTB38, ZBTB4, ZBTB40, ZBTB41, ZBTB44, ZBTB45, ZBTB46, ZBTB47, ZBTB48, ZBTB49, ZBTB5, ZBTB6, ZBTB7A, ZBTB8B, ZC2HC1A, ZC3H10, ZC3H11A,
ZC3H12C, ZC3H12D, ZC3H13, ZC3H15, ZC3H18, ZC3H3, ZC3H4, ZC3H6, ZC3H7A, ZC3H7B, ZC3H8, ZC3HC1, ZCCHC10, ZCCHC17, ZCCHC18, ZCCHC2, ZCCHC24, ZCCHC3, ZCCHC4, ZCCHC8, ZCWPW1, ZDBF2, ZDHHC1, ZDHHC13, ZDHHC16,
ZDHHC17, ZDHHC19, ZDHHC24, ZDHHC3, ZDHHC4, ZDHHC5, ZDHHC6, ZDHHC7, ZEB1, ZEB1-AS1, ZEB2, ZEB2-AS1, ZFAND2A, ZFAND2B, ZFAND3, ZFAND4, ZFAND5, ZFAS1, ZFAT, ZFAT-AS1, ZFC3H1, ZFHX2, ZFHX4, ZFP3, ZFP30,
ZFP36, ZFP36L1, ZFP36L2, ZFP37, ZFP42, ZFP62, ZFP64, ZFP90, ZFP91, ZFP91-CNTF, ZFPL1, ZFR, ZFR2, ZFTA, ZFX, ZFYVE1, ZFYVE16, ZFYVE19, ZFYVE26, ZGPAT, ZGRF1, ZHX3, ZIC2, ZKSCAN2, ZKSCAN3,
ZKSCAN4, ZKSCAN5, ZKSCAN7, ZKSCAN8, ZMAT1, ZMAT3, ZMAT5, ZMIZ1, ZMPSTE24, ZMYM3, ZMYM4, ZMYM5, ZMYM6, ZMYND12, ZMYND15, ZMYND19, ZMYND8, ZNF100, ZNF101, ZNF107, ZNF112, ZNF114, ZNF12, ZNF121, ZNF124,
ZNF132, ZNF133, ZNF136, ZNF138, ZNF140, ZNF142, ZNF148, ZNF155, ZNF16, ZNF160, ZNF165, ZNF169, ZNF174, ZNF175, ZNF177, ZNF180, ZNF181, ZNF182, ZNF184, ZNF185, ZNF189, ZNF195, ZNF197, ZNF2, ZNF202,
ZNF205, ZNF208, ZNF212, ZNF213, ZNF215, ZNF219, ZNF221, ZNF222, ZNF223, ZNF224, ZNF225, ZNF226, ZNF227, ZNF230, ZNF232, ZNF233, ZNF234, ZNF235, ZNF24, ZNF248, ZNF25, ZNF250, ZNF251, ZNF252P, ZNF252P-AS1,
ZNF253, ZNF254, ZNF26, ZNF264, ZNF267, ZNF273, ZNF274, ZNF276, ZNF277, ZNF28, ZNF280A, ZNF280B, ZNF280C, ZNF284, ZNF285, ZNF286A, ZNF286B, ZNF287, ZNF292, ZNF296, ZNF3, ZNF300, ZNF317, ZNF318, ZNF319,
ZNF32-AS3, ZNF321P, ZNF322, ZNF324, ZNF333, ZNF334, ZNF335, ZNF33A, ZNF33B, ZNF34, ZNF341, ZNF345, ZNF346, ZNF35, ZNF350, ZNF354A, ZNF354B, ZNF354C, ZNF362, ZNF365, ZNF366, ZNF367, ZNF37A, ZNF37BP, ZNF384,
ZNF385A, ZNF394, ZNF395, ZNF396, ZNF397, ZNF398, ZNF408, ZNF41, ZNF410, ZNF414, ZNF419, ZNF420, ZNF425, ZNF43, ZNF430, ZNF431, ZNF432, ZNF433, ZNF436, ZNF436-AS1, ZNF44, ZNF440, ZNF441, ZNF443, ZNF444,
ZNF446, ZNF449, ZNF45, ZNF451, ZNF460, ZNF461, ZNF462, ZNF467, ZNF468, ZNF469, ZNF470, ZNF473, ZNF474, ZNF48, ZNF484, ZNF485, ZNF486, ZNF487, ZNF488, ZNF490, ZNF492, ZNF493, ZNF496, ZNF497, ZNF501,
ZNF503, ZNF503-AS2, ZNF506, ZNF507, ZNF512, ZNF513, ZNF517, ZNF518A, ZNF518B, ZNF519, ZNF524, ZNF530, ZNF543, ZNF548, ZNF550, ZNF555, ZNF557, ZNF559, ZNF559-ZNF177, ZNF561, ZNF562, ZNF563, ZNF564, ZNF566, ZNF567,
ZNF569, ZNF57, ZNF570, ZNF572, ZNF573, ZNF574, ZNF576, ZNF579, ZNF580, ZNF581, ZNF583, ZNF585A, ZNF585B, ZNF586, ZNF589, ZNF592, ZNF593, ZNF595, ZNF596, ZNF597, ZNF598, ZNF599, ZNF608, ZNF611, ZNF614,
ZNF620, ZNF621, ZNF622, ZNF623, ZNF625, ZNF625-ZNF20, ZNF626, ZNF627, ZNF629, ZNF641, ZNF646, ZNF652, ZNF653, ZNF655, ZNF658, ZNF664, ZNF664-FAM101A, ZNF668, ZNF670, ZNF670-ZNF695, ZNF671, ZNF672, ZNF674, ZNF675, ZNF678, ZNF680,
ZNF683, ZNF684, ZNF687, ZNF691, ZNF692, ZNF695, ZNF697, ZNF70, ZNF700, ZNF701, ZNF702P, ZNF704, ZNF706, ZNF707, ZNF708, ZNF709, ZNF71, ZNF710, ZNF714, ZNF717, ZNF718, ZNF721, ZNF724, ZNF726, ZNF736,
ZNF737, ZNF738, ZNF74, ZNF740, ZNF747, ZNF75A, ZNF76, ZNF761, ZNF763, ZNF766, ZNF768, ZNF77, ZNF770, ZNF772, ZNF773, ZNF775, ZNF778, ZNF780A, ZNF780B, ZNF785, ZNF786, ZNF787, ZNF788P, ZNF789, ZNF79,
ZNF790, ZNF791, ZNF792, ZNF799, ZNF800, ZNF804A, ZNF805, ZNF808, ZNF81, ZNF813, ZNF815P, ZNF816, ZNF816-ZNF321P, ZNF821, ZNF823, ZNF827, ZNF83, ZNF84, ZNF841, ZNF845, ZNF846, ZNF85, ZNF850, ZNF862, ZNF865,
ZNF875, ZNF876P, ZNF878, ZNF890P, ZNF90, ZNF91, ZNF92, ZNF93, ZNFX1, ZNG1A, ZNG1B, ZNG1C, ZNG1E, ZNG1F, ZNHIT1, ZNHIT3, ZNHIT6, ZNRF1, ZNRF2, ZNRF2P1, ZNRF2P2, ZPBP2, ZPR1, ZRANB1, ZRANB2,
ZRANB3, ZRSR2, ZSCAN10, ZSCAN12, ZSCAN16, ZSCAN20, ZSCAN25, ZSCAN29, ZSCAN31, ZSCAN32, ZSCAN9, ZSWIM3, ZSWIM4, ZSWIM6, ZSWIM7, ZSWIM8, ZUP1, ZWILCH, ZYG11A, ZYG11B
